Organism: Drosophila melanogaster
Source: Alliance of Genome Resources curated wild-type expression

Genes expressed here (15):
- pros (prospero): (prepupal stage P4, in situ reporter) PMID:10777805
- Obp56d (Odorant-binding protein 56d): (adult stage, in situ reporter) PMID:11729153
- Obp57b (Odorant-binding protein 57b): (adult stage, in situ reporter) PMID:11729153
- Lkr (Leucokinin receptor): (adult stage, in situ reporter) PMID:30457986
- fru (fruitless): (adult stage, in situ reporter) PMID:15211467
- Gyc89Db (Guanylyl cyclase at 89Db): (adult stage, in situ reporter) PMID:21350862
- tx (taxi): (pupal stage P7, immunohistochemistry) PMID:21215259
- dpr1 (defective proboscis extension response 1): (adult stage, in situ reporter) PMID:22425156
- Eaat2 (Excitatory amino acid transporter 2): (adult stage, in situ reporter) PMID:21484805
- lncRNA:sphinx (long non-coding RNA:sphinx): (adult stage, in situ reporter) PMID:21541324
- Obp19b (Odorant-binding protein 19b): (adult stage, in situ reporter) PMID:11729153
- Gyc89Da (Guanylyl cyclase at 89Da): (adult stage, in situ reporter) PMID:21350862
- E(spl)m6-BFM (Enhancer of split m6, Bearded family member): (prepupal stage P4(i), RNA in situ) PMID:10903170
- dsx (doublesex): (adult stage, in situ reporter) PMID:24991959
- Obp56c (Odorant-binding protein 56c): (adult stage, in situ reporter) PMID:11729153

Further genes annotated to more specific terms (13):
ato wg Tmc Poxn Gr22e js Gr28b sens ppk25 E(spl)mgamma-HLH ppk23 ppk29 smid

Structure: anterior wing margin
Anterior part of the wing margin.
Identifier: FBbt:00027000
Parent terms: is a section of wing margin
Child terms with annotated genes: wing margin bristle (11); tegula (4)
